Disease: Asperger syndrome
Species: Caenorhabditis elegans
Database: Alliance of Genome Resources disease annotations
Description: An autism spectrum disorder that is characterized by significant difficulties in social interaction, along with restricted and repetitive patterns of behavior and interests. It differs from other autism spectrum disorders by its relative preservation of linguistic and cognitive development.
Identifier: DOID:0050432
Synonyms: Asperger's disease; Asperger's diseases; Asperger's disorder; Asperger's syndrome; Asperger disease; Asperger disorder
Parent terms: is a autism spectrum disorder; is a syndrome
Evidence codes: IEA electronic annotation

Associated genes (1):
- K02F3.2 (putative calcium-binding mitochondrial carrier K02F3.2): implicated via orthology, IEA based on SLC25A12 (Hsa)
